# PMC8792531-13073 2022 1013 MOESM9 ESM.xlsx-15 VERO SARS Vs HEK SARS-VERO SARS Grodzki Et Al EPHA3

Organism: Homo sapiens
Source: Enrichr library Rummagene kinases
Set type: gene sets mined from supplementary tables of open-access papers
Resource: https://rummagene.com/

Genes (18):
RAD54L2, GPATCH8, PIP4P1, AMOTL2, DPF2, SMARCA4, CDK4, SLC35B2, PLN, DYRK1A, TP53, PA2G4, COL17A1, HRK, A4GALT, CDKN1A, PTX3, ACE2

Study: PMC8792531
